Organism: Rattus norvegicus
Source: miEAA, GO Annotations indirect mature

microRNAs (1):
- rno-miR-132-5p

microRNA set: chromatoid body (GO:0033391)
